# small fragmented mitochondria

Organism: Schizosaccharomyces pombe
Source: PomBase single-locus phenotype annotations

A cell phenotype observed in the vegetative growth phase of the life cycle in which mitochondria are smaller than normal.

Genes whose perturbation gives this phenotype (2):
- acb1 (acyl-coenzyme A binding protein): acb1delta (deletion, microscopy) PMID:35658118
- erd2 (HDEL receptor): erd2delta (deletion, microscopy) PMID:38360270

Further genes annotated to more specific terms (15):
atg44, bot1, dnm1, emr1, mmb1, msp1, nda3, phb2, ppr10, ppr3, ppr4, ppr6, tea2, trz2, yta4

Identifier: FYPO:0007193
Synonyms: small mitochondria during vegetative growth
Parent terms: is a abnormal mitochondrial morphology
Child terms with annotated genes: small fragmented mitochondria present in increased numbers (14); small fragmented mitochondria present in decreased numbers (3)
